Disease: autosomal recessive nonsyndromic deafness 7
Species: Rattus norvegicus
Database: Rat Genome Database disease ontology annotations
Description: An autosomal recessive nonsyndromic deafness that is characterized by prelingual onset with severe to profound, stable hearing loss and has material basis in mutation in the TMC1 gene on chromosome 9q21.
Identifier: DOID:0110520
Synonyms: autosomal recessive deafness 11; autosomal recessive deafness 7; AUTOSOMAL RECESSIVE NONSYNDROMIC HEARING LOSS 7; DFNB11; DFNB7
Parent terms: is a autosomal recessive nonsyndromic deafness
Evidence codes: ISO sequence orthology; ISS sequence or structural similarity

Genes annotated directly (2):
- Tmc1 (transmembrane channel-like 1): ISO from CTD; ISO from OMIM; ISO from ClinVar PMID:11850618; 1 more
- Myo7a (myosin VIIA): ISO from ClinVar PMID:16449806
